atrial heart septal defect
Xenopus tropicalis, Alliance of Genome Resources disease annotations

A heart septal defect located in in the septum that separates the two atria of the heart.

Identifier: DOID:1882
Synonyms: atrial septal defect; atrial septal defects; atrioseptal defect; auricular septal defect; congenital atrial septal defect; interatrial septal defect
Parent terms: is a heart septal defect
Child terms with annotated genes: atrioventricular septal defect (10); rapadilino syndrome (2); Holt-Oram syndrome (2); Ritscher-Schinzel syndrome (4); central conducting lymphatic anomaly (2); atrial heart septal defect 1 (2); atrial heart septal defect 2 (1); atrial heart septal defect 3 (1); atrial heart septal defect 4 (1); atrial heart septal defect 5 (1); atrial heart septal defect 7 (1); atrial heart septal defect 8 (1); atrial heart septal defect 9 (1); Oculootofacial Dysplasia (1); Atrial Septal Defect with Atrioventricular Conduction Defects (1)
Evidence codes: IEA electronic annotation

Associated genes (8):
- isl1 (ISL LIM homeobox 1): implicated via orthology, IEA based on ISL1 (Hsa)
- sos1 (SOS Ras/Rac guanine nucleotide exchange factor 1): implicated via orthology, IEA based on SOS1 (Hsa)
- tbx2 (T-box 2): implicated via orthology, IEA based on TBX2 (Hsa)
- bmp4 (bone morphogenetic protein 4): implicated via orthology, IEA based on BMP4 (Hsa)
- tbx20 (T-box 20): implicated via orthology, IEA based on TBX20 (Hsa)
- LOC100485637 (myosin-7): implicated via orthology, IEA based on MYH6 (Hsa)
- nkx2-5 (NK2 homeobox 5): implicated via orthology, IEA based on NKX2-5 (Hsa)
- gata4 (GATA binding protein 4): implicated via orthology, IEA based on GATA4 (Hsa)

Further genes annotated to more specific terms (22):
glyr1, ccdc22, recql4, sall4, dnah11, txnl4a, ephb4, vps35l, gata6, washc5, helq, nr1d2, mks1, ift172, dpysl5, actc1, mdfic, ntf3, tbx5, creld1, cited2, ccn1
